Organism: Mus musculus (genes given as human orthologs)
Source: Harmonizome dataset MPO Gene-Phenotype Associations
Set type: phenotype
Association: gene-phenotype associations from phenotyping studies of knockout mice
Measurement: association by various assays depending on phenotype

Genes (26):
APBA3 CEBPB DHX58 FLT3 IFNAR1 IFNGR1 IL10 IL10RA IL12A IL12RB2 IL22 IL27RA IL6 ITGAD LGALS3BP LYN NPY1R OLFM4 PCSK1 PILRB SIRT3 STAT4 TIPE2 TLR8 TRPM2
TYK2

Gene set: abnormal circulating interleukin-12 level
anomaly in the amount in the blood of a heterodimeric cytokine that plays a role in innate and adaptive immune responses; it is produced by dendritic cells, macrophages and a variety of other immune cells and plays a role in the stimulation of interferon-gamma production by T-cells and natural killer cells (Mammalian Phenotype Ontology, MP_0008616)
Link: http://www.informatics.jax.org/searches/Phat.cgi?id=MP:0008616
